Gene list: FOXA1 (part 1 of 4)
Species: Homo sapiens
Database: Harmonizome dataset ENCODE Transcription Factor Targets
Description: forkhead box A1. This gene encodes a member of the forkhead class of DNA-binding proteins. These hepatocyte nuclear factors are transcriptional activators for liver-specific transcripts such as albumin and transthyretin, and they also interact with chromatin. Similar family members in mice have roles in the regulation of metabolism and in the differentiation of the pancreas and liver. [provided by RefSeq, Jul 2008] (NCBI Entrez Gene Database, 3169)
Link: http://www.ncbi.nlm.nih.gov/gene/3169
Set type: transcription factor
Association: target gene-transcription factor associations by binding of transcription factor near transcription start site of gene
Measurement: transcription factor DNA-binding by ChIP-seq

Genes (10897):
A1BG, A1BG-AS1, A1CF, A2M, A4GALT, AAA1, AAAS, AACS, AADAC, AAGAB, AAK1, AAMDC, AAMP, AANAT, AAR2, AARD, AARS2, AARSD1, AASDH, AASDHPPT, AASS, AATF, ABAT, ABCA1, ABCA11P,
ABCA12, ABCA15P, ABCA17P, ABCA2, ABCA3, ABCA5, ABCA6, ABCB10, ABCB6, ABCB7, ABCB8, ABCC11, ABCC13, ABCC2, ABCC3, ABCC5, ABCC6, ABCC6P1, ABCC6P2, ABCD1, ABCD3, ABCD4, ABCE1, ABCF2, ABCF3,
ABCG5, ABCG8, ABHD10, ABHD11, ABHD12, ABHD13, ABHD14A, ABHD14A-ACY1, ABHD14B, ABHD15, ABHD18, ABHD2, ABHD4, ABHD5, ABHD8, ABI1, ABI2, ABI3BP, ABITRAM, ABL1, ABLIM1, ABRAXAS1, ABT1, ABTB1, ABTB2,
ABTB3, ACAA1, ACAD10, ACAD11, ACAD8, ACAD9, ACADM, ACADSB, ACAP2, ACAP3, ACAT1, ACAT2, ACBD3, ACBD4, ACBD5, ACBD6, ACBD7, ACCS, ACD, ACE, ACE2, ACER1, ACER2, ACHE, ACKR2,
ACKR3, ACMSD, ACO1, ACO2, ACOT1, ACOT13, ACOT2, ACOT6, ACOT7, ACOT8, ACOT9, ACOX1, ACOX2, ACOX3, ACP1, ACP2, ACP3, ACP6, ACSF3, ACSL1, ACSL3, ACSL5, ACSM2A, ACSM2B, ACSM4,
ACSS1, ACSS2, ACSS3, ACTA2, ACTB, ACTG1, ACTL6A, ACTL6B, ACTN1, ACTN3, ACTN4, ACTR1A, ACTR1B, ACTR2, ACTR3, ACTR3C, ACTR6, ACTRT3, ACVR1, ACVR1B, ACVR2B, ACY1, ACYP1, ACYP2, ADAM10,
ADAM15, ADAM17, ADAM28, ADAM8, ADAM9, ADAMTS12, ADAMTS15, ADAMTS17, ADAMTS6, ADAMTS8, ADAMTS9, ADAMTS9-AS2, ADAMTSL2, ADAP2, ADAR, ADARB1, ADARB2, ADAT1, ADAT2, ADAT3, ADCK5, ADCY10, ADCYAP1, ADD1, ADD3,
ADGB, ADGRA3, ADGRB3, ADGRE5, ADGRF3, ADGRG6, ADGRL1, ADGRL2, ADGRV1, ADH1C, ADH4, ADH5, ADH6, ADH7, ADHFE1, ADI1, ADIPOQ, ADIPOR1, ADIPOR2, ADIRF, ADISSP, ADK, ADM, ADNP, ADORA1,
ADORA2A-AS1, ADPGK, ADPRHL1, ADPRM, ADPRS, ADRA1A, ADRA1B, ADRA2B, ADRB1, ADRB2, ADRM1, ADSL, ADSS2, AEBP2, AEN, AFAP1, AFDN, AFDN-DT, AFF1, AFF4, AFG2A, AFG3L1P, AFG3L2, AFM, AFMID,
AFP, AFTPH, AGA, AGAP1, AGAP3, AGBL5, AGFG1, AGFG2, AGGF1, AGL, AGMAT, AGO1, AGO2, AGO4, AGPAT1, AGPAT3, AGPAT5, AGPS, AGR2, AGR3, AGT, AGTPBP1, AGXT, AHCTF1, AHCY,
AHCYL1, AHI1, AHI1-DT, AHNAK, AHR, AHSA1, AHSA2P, AHSG, AIDA, AIFM2, AIFM3, AIG1, AIMP1, AIP, AIRIM, AJUBA, AK2, AK3, AK4, AK7, AKAP1, AKAP10, AKAP13, AKAP14, AKAP19,
AKAP7, AKAP8, AKAP8L, AKAP9, AKIP1, AKIRIN1, AKIRIN2, AKR1B10, AKR1C1, AKR1C3, AKR1C4, AKR1D1, AKR7A2, AKT1, AKT1S1, AKT2, AKTIP, ALAD, ALB, ALCAM, ALDH16A1, ALDH18A1, ALDH1A1, ALDH1B1, ALDH1L1,
ALDH1L2, ALDH3A1, ALDH3A2, ALDH3B1, ALDH3B2, ALDH4A1, ALDH5A1, ALDH6A1, ALDH7A1, ALDH9A1, ALDOA, ALDOC, ALG10, ALG10B, ALG11, ALG13, ALG14, ALG1L1P, ALG1L2, ALG2, ALG3, ALG5, ALG8, ALG9, ALKBH1,
ALKBH2, ALKBH3, ALKBH6, ALKBH7, ALLC, ALMS1, ALOXE3, ALPK2, ALPL, ALS2, ALYREF, AMACR, AMBP, AMBRA1, AMD1, AMDHD2, AMER1, AMER3, AMFR, AMH, AMIGO2, AMMECR1L, AMN1, AMOTL2, AMPD2,
AMY2B, AMZ1, AMZ2, AMZ2P1, ANAPC1, ANAPC10, ANAPC11, ANAPC13, ANAPC15, ANAPC16, ANAPC2, ANAPC5, ANG, ANGEL1, ANGEL2, ANGPT1, ANGPT2, ANGPTL1, ANGPTL4, ANGPTL5, ANGPTL8, ANK3, ANKAR, ANKEF1, ANKHD1,
ANKHD1-EIF4EBP3, ANKLE1, ANKLE2, ANKMY2, ANKRA2, ANKRD1, ANKRD10, ANKRD11, ANKRD12, ANKRD13A, ANKRD13B, ANKRD13C, ANKRD13C-DT, ANKRD13D, ANKRD16, ANKRD17, ANKRD18A, ANKRD18DP, ANKRD20A1, ANKRD20A2P, ANKRD20A3P, ANKRD20A4P, ANKRD20A9P, ANKRD22, ANKRD28,
ANKRD30BL, ANKRD31, ANKRD34A, ANKRD36, ANKRD36B, ANKRD37, ANKRD39, ANKRD40, ANKRD42, ANKRD44, ANKRD49, ANKRD50, ANKRD53, ANKRD54, ANKRD6, ANKRD63, ANKRD65, ANKRD9, ANKS1A, ANKS1B, ANKS3, ANKS4B, ANKS6, ANKUB1, ANKZF1,
ANLN, ANO2, ANO5, ANO6, ANO8, ANP32A, ANP32B, ANP32E, ANPEP, ANTKMT, ANTXR2, ANXA2, ANXA3, ANXA4, ANXA6, ANXA7, ANXA9, AOC4P, AOPEP, AOX2P, AP1AR, AP1B1, AP1G1, AP2A1, AP2A2,
AP2B1, AP2M1, AP2S1, AP3B1, AP3D1, AP3M1, AP3M2, AP3S1, AP3S2, AP4B1, AP4E1, AP4M1, AP4S1, AP5M1, AP5S1, AP5Z1, APAF1, APBB3, APEX1, APH1A, APH1B, API5, APIP, APLF, APLP2,
APMAP, APOA1, APOA2, APOA5, APOB, APOBEC3B, APOBEC3F, APOC1P1, APOC2, APOC3, APOD, APOE, APOF, APOH, APOL1, APOL2, APOL3, APOL4, APOL6, APOLD1, APOM, APOOL, APP, APPBP2, APPL1,
APPL2, APRT, AQP11, AQP5, AQP7, AQP7P1, AQP7P3, AQR, AR, ARAF, ARAP2, ARB2A, ARB2BP, AREL1, ARF1, ARF3, ARF4, ARF6, ARFGAP1, ARFGAP2, ARFGAP3, ARFGEF1, ARFGEF2, ARFGEF3, ARFIP2,
ARFRP1, ARG1, ARG2, ARGFXP2, ARHGAP1, ARHGAP10, ARHGAP11A, ARHGAP11B, ARHGAP12, ARHGAP18, ARHGAP19, ARHGAP19-SLIT1, ARHGAP21, ARHGAP24, ARHGAP26, ARHGAP27, ARHGAP28, ARHGAP32, ARHGAP35, ARHGAP4, ARHGAP40, ARHGAP42, ARHGAP45, ARHGAP5, ARHGAP5-AS1,
ARHGDIA, ARHGDIB, ARHGEF1, ARHGEF10L, ARHGEF11, ARHGEF12, ARHGEF16, ARHGEF17, ARHGEF19, ARHGEF2, ARHGEF26, ARHGEF26-AS1, ARHGEF28, ARHGEF3, ARHGEF37, ARHGEF38, ARHGEF6, ARID1A, ARID1B, ARID2, ARID3A, ARID3B, ARID4A, ARID4B, ARID5A,
ARID5B, ARIH1, ARIH2, ARIH2OS, ARK2N, ARL11, ARL13B, ARL14, ARL14EP, ARL15, ARL16, ARL17A, ARL2, ARL2-SNX15, ARL3, ARL4A, ARL4D, ARL5A, ARL5C, ARL6IP1, ARL6IP4, ARL6IP5, ARL6IP6, ARL8A, ARL8B,
ARMC1, ARMC12, ARMC5, ARMCX5, ARMCX5-GPRASP2, ARMH3, ARNT, ARPC1B, ARPC3, ARPC4, ARPC4-TTLL3, ARPC5, ARPC5L, ARPIN, ARPIN-AP3S2, ARPP19, ARRB1, ARRB2, ARRDC1, ARRDC1-AS1, ARRDC2, ARRDC3, ARRDC4, ARSA, ARSB,
ARSD, ARSF, ARSG, ARSH, ARSK, ARSL, ART4, ART5, ARV1, ASAH1, ASAH2, ASAH2B, ASAP1, ASAP1-IT1, ASAP3, ASB1, ASB13, ASB16, ASB16-AS1, ASB3, ASB4, ASB6, ASB8, ASB9, ASB9P1,
ASCC1, ASCC3, ASCL1, ASCL2, ASCL3, ASCL4, ASF1A, ASF1B, ASGR1, ASGR2, ASH1L, ASH2L, ASIC1, ASIC3, ASL, ASNS, ASNSD1, ASPA, ASPH, ASPHD1, ASPM, ASPSCR1, ASRGL1, ASTE1, ASXL1,
ASXL2, ATAD2, ATAD2B, ATAD3B, ATAD5, ATE1, ATF1, ATF2, ATF3, ATF4, ATF5, ATF6, ATF6B, ATF7, ATF7IP, ATF7IP2, ATG10, ATG101, ATG12, ATG13, ATG14, ATG16L1, ATG16L2, ATG2A, ATG2B,
ATG3, ATG4B, ATG4C, ATG4D, ATG5, ATG9A, ATIC, ATL1, ATL2, ATL3, ATM, ATMIN, ATOH8, ATOSA, ATOSB, ATOX1, ATP10A, ATP10D, ATP11B, ATP13A2, ATP13A3, ATP13A4, ATP1A1, ATP1A1-AS1, ATP1B1,
ATP1B2, ATP1B3, ATP23, ATP2A2, ATP2B4, ATP2C1, ATP4A, ATP5F1A, ATP5F1B, ATP5F1C, ATP5F1D, ATP5F1E, ATP5IF1, ATP5MC1, ATP5MC2, ATP5MC3, ATP5ME, ATP5MF, ATP5MF-PTCD1, ATP5MG, ATP5MGL, ATP5MJ, ATP5MK, ATP5PB, ATP5PD,
ATP5PF, ATP6V0B, ATP6V0C, ATP6V0CP3, ATP6V0D1, ATP6V0E1, ATP6V1A, ATP6V1B1, ATP6V1B2, ATP6V1C1, ATP6V1C2, ATP6V1D, ATP6V1G1, ATP6V1G2, ATP6V1H, ATP7B, ATP8A1, ATP8B1, ATP8B2, ATP9A, ATP9B, ATPAF1, ATPAF2, ATPSCKMT, ATR,
ATRAID, ATRIP, ATRN, ATRX, ATXN1, ATXN10, ATXN1L, ATXN2, ATXN2L, ATXN3, ATXN7, ATXN7L1, ATXN7L2, ATXN7L3B, AUH, AUP1, AURKA, AURKAIP1, AURKB, AUTS2, AVPI1, AXDND1, AXIN2, AZGP1, AZGP1P1,
AZI2, AZIN1, B2M, B3GALNT1, B3GALNT2, B3GALT1, B3GALT2, B3GALT4, B3GALT5-AS1, B3GALT6, B3GAT2, B3GAT3, B3GLCT, B3GNT1, B3GNT2, B3GNT3, B4GALT1, B4GALT3, B4GALT4, B4GALT5, B4GALT7, B9D1, B9D2, BABAM1, BACC1,
BACE1, BACH1, BACH2, BAG1, BAG2, BAG3, BAG4, BAHCC1, BAIAP2, BAIAP3, BAK1, BAMBI, BANF1, BANP, BAP1, BARHL1, BARX2, BASP1, BASP1-AS1, BATF, BAX, BAZ1A, BAZ1B, BAZ2A, BAZ2B,
BBC3, BBIP1, BBOF1, BBS1, BBS10, BBS12, BBS4, BBS9, BBX, BCAM, BCAP29, BCAP31, BCAR3, BCAR4, BCAS1, BCAS2, BCAS3, BCAS4, BCCIP, BCDIN3D, BCKDHA, BCL10, BCL2, BCL2A1, BCL2L1,
BCL2L11, BCL2L13, BCL2L14, BCL2L2, BCL2L2-PABPN1, BCL3, BCL6, BCL7A, BCL7B, BCL7C, BCL9, BCL9L, BCLAF1, BCRP3, BDH1, BDKRB2, BDNF-AS, BDP1, BECN1, BEND3, BEND6, BEST3, BET1, BFAR, BFSP1,
BGLAP, BHLHA15, BHLHE40, BHLHE41, BICC1, BICD1, BICDL1, BICDL2, BIK, BIRC2, BIRC5, BIRC6, BIVM, BKGD, BLCAP, BLNK, BLOC1S1, BLOC1S1-RDH5, BLOC1S3, BLOC1S4, BLOC1S5, BLOC1S5-TXNDC5, BLOC1S6, BLTP2, BLTP3A,
BLTP3B, BLZF1, BMAL1, BMERB1, BMF, BMI1, BMP2K, BMP4, BMP6, BMP8B, BMPR1A, BMPR2, BMS1, BMS1P1, BMS1P4, BNIP1, BNIP2, BNIP3, BNIP3L, BNIP5, BNIPL, BOC, BOD1, BOD1L1, BOK,
BOK-AS1, BOLA1, BOLA2, BOLA2B, BOLA3, BOLA3-DT, BOP1, BORA, BORCS7, BORCS7-ASMT, BPESC1, BPGM, BPHL, BPIFA4P, BPIFB1, BPIFB2, BPNT1, BPNT2, BPTF, BRAF, BRAP, BRAT1, BRCA1, BRCA2, BRD10,
BRD3, BRD3OS, BRD4, BRD7, BRD8, BRD9, BRF1, BRF2, BRI3BP, BRICD5, BRINP3, BRIP1, BRIX1, BRK1, BRMS1, BRMS1L, BROX, BRPF3, BRSK2, BRWD1, BSDC1, BSG, BSN, BSN-DT, BSX,
BTAF1, BTBD1, BTBD18, BTBD19, BTBD3, BTBD6, BTBD7, BTBD8, BTC, BTD, BTF3, BTF3L4, BTG1, BTG2, BTG3, BTG4, BTN1A1, BTN2A2, BTN3A1, BTN3A2, BTN3A3, BTRC, BUB1B, BUD13, BUD23,
BYSL, BZW1, BZW2, C10orf67, C10orf88, C10orf90, C10orf95, C11orf24, C11ORF48, C11orf52, C11orf65, C11orf68, C11orf71, C11orf91, C12orf43, C12orf56, C12orf57, C12orf60, C14orf132, C15orf40, C15orf61, C16orf46, C16orf86, C16orf89, C16orf95,
C17orf58, C17orf75, C18ORF21, C18orf32, C18orf54, C18orf63, C19orf25, C19orf33, C19orf44, C19orf47, C1D, C1GALT1, C1orf115, C1orf116, C1orf122, C1orf159, C1orf174, C1orf210, C1orf220, C1orf226, C1orf35, C1orf50, C1orf52, C1orf56, C1orf74,
C1QA, C1QTNF6, C1S, C20orf203, C20orf96, C21orf58, C21orf91, C2CD2L, C2CD3, C2CD4D, C2CD5, C2orf15, C2orf42, C2orf72, C2orf76, C2orf78, C3, C3orf18, C3orf38, C3orf52, C3orf80, C3orf85, C4BPA, C4BPB, C4orf36,
C4orf46, C4orf51, C5, C5AR2, C5orf15, C5orf22, C5orf24, C5orf34, C5orf52, C5orf63, C6orf120, C6orf132, C6orf163, C6orf52, C6orf62, C6orf89, C7, C7orf25, C7orf57, C8A, C8B, C8G, C8orf33, C8orf44, C8orf44-SGK3,
C8orf58, C8orf76, C8orf82, C9orf152, C9orf163, C9orf40, C9orf43, C9orf50, C9orf72, C9orf78, CA12, CA13, CA14, CA2, CA5A, CA5B, CA5BP1, CA8, CA9, CAAP1, CAB39, CAB39L, CABIN1, CABLES1, CABP1,
CACFD1, CACNA1H, CACNA2D1, CACNB3, CACNB4, CACUL1, CACYBP, CADM1, CADM2, CADPS2, CAGE1, CAHM, CALCOCO1, CALCOCO2, CALD1, CALHM4, CALM1, CALM2, CALM3, CALR, CALR3, CAMK1, CAMK1D, CAMK2B, CAMK2D,
CAMK2N1, CAMKK2, CAMKMT, CAMLG, CAMP, CAMSAP2, CAMSAP3, CAMTA1, CAMTA2, CAND1, CANT1, CANX, CAP2, CAPG, CAPN10, CAPN13, CAPN15, CAPN2, CAPN7, CAPN8, CAPN9, CAPNS1, CAPRIN1, CAPRIN2, CAPS2,
CAPSL, CAPZB, CARD19, CARD6, CARD8, CARD8-AS1, CARD9, CARF, CARHSP1, CARINH, CARM1, CARMIL1, CARNMT1, CARNS1, CARS1, CARS2, CASC2, CASC3, CASD1, CASK, CASKIN2, CASP10, CASP2, CASP3, CASP7,
CASP9, CAST, CASTOR1, CASTOR2, CASTOR3P, CASZ1, CAT, CATSPER2P1, CATSPERD, CATSPERE, CATSPERG, CATSPERZ, CAVIN2, CBFA2T2, CBFB, CBL, CBLB, CBLC, CBLL1, CBLN3, CBR3, CBR4, CBX1, CBX2, CBX3,
CBX4, CBX5, CBX6, CBX8, CBY1, CBY3, CCAR1, CCAR2, CCDC107, CCDC112, CCDC117, CCDC12, CCDC120, CCDC121, CCDC124, CCDC126, CCDC127, CCDC13, CCDC138, CCDC142, CCDC144BP, CCDC146, CCDC148, CCDC15, CCDC159,
CCDC160, CCDC162P, CCDC163, CCDC167, CCDC169, CCDC169-SOHLH2, CCDC170, CCDC174, CCDC175, CCDC183, CCDC186, CCDC191, CCDC198, CCDC24, CCDC25, CCDC28A, CCDC30, CCDC32, CCDC34, CCDC38, CCDC40, CCDC43, CCDC47, CCDC50, CCDC57,
CCDC59, CCDC6, CCDC62, CCDC66, CCDC68, CCDC69, CCDC7, CCDC71L, CCDC77, CCDC78, CCDC80, CCDC82, CCDC83, CCDC85A, CCDC85B, CCDC85C, CCDC86, CCDC87, CCDC88A, CCDC88C, CCDC9, CCDC90B, CCDC92, CCDC97, CCDC9B,
CCK, CCL1, CCL15, CCL16, CCL19, CCL2, CCL20, CCL22, CCL28, CCM2, CCN1, CCN2, CCN5, CCNA2, CCNB1IP1, CCNC, CCND1, CCND3, CCNDBP1, CCNE1, CCNE2, CCNF, CCNG1, CCNG2, CCNH,
CCNI, CCNJ, CCNJL, CCNK, CCNL1, CCNL2, CCNO, CCNP, CCNT1, CCNT2, CCNYL1, CCP110, CCPG1, CCR10, CCR5, CCR6, CCRL2, CCS, CCSAP, CCSER1, CCSER2, CCT2, CCT3, CCT4, CCT5,
CCT6A, CCT6A2P, CCT7, CCT8, CCZ1, CCZ1B, CD109, CD14, CD160, CD164, CD177, CD1A, CD209, CD248, CD274, CD2AP, CD2BP2, CD300LG, CD302, CD320, CD38, CD3D, CD46, CD47, CD55,
CD59, CD63, CD68, CD82, CD8A, CDA, CDADC1, CDAN1, CDC123, CDC14A, CDC14B, CDC16, CDC20B, CDC23, CDC25A, CDC25B, CDC25C, CDC37L1, CDC40, CDC42, CDC42BPA, CDC42BPB, CDC42BPG, CDC42EP1, CDC42EP2,
CDC42EP4, CDC42SE1, CDC45, CDC50A, CDC50B, CDC5L, CDC6, CDC73, CDCA2, CDCA3, CDCA4, CDCA5, CDCA7, CDCA7L, CDCA8, CDCP1, CDH1, CDH10, CDH15, CDH22, CDH24, CDH26, CDH5, CDH7, CDH8,
CDHR1, CDHR2, CDIN1, CDIP1, CDIPT, CDK1, CDK10, CDK11A, CDK11B, CDK12, CDK13, CDK16, CDK17, CDK19, CDK2, CDK20, CDK2AP1, CDK2AP2, CDK3, CDK4, CDK5, CDK5RAP1, CDK5RAP2, CDK5RAP3, CDK6,
CDK7, CDK8, CDK9, CDKAL1, CDKL3, CDKL4, CDKN1A, CDKN1B, CDKN2AIP, CDKN2B, CDKN2C, CDKN2D, CDNF, CDON, CDR2, CDR2L, CDS1, CDS2, CDT1, CDV3, CDYL2, CEACAM1, CEACAM16, CEACAM18, CEACAM3,
CEACAM6, CEBPA, CEBPB, CEBPD, CEBPE, CEBPG, CEBPZ, CELA2A, CELA3A, CELA3B, CELF1, CELF3, CELF6, CELSR3, CEMIP, CEMIP2, CEMP1, CENATAC, CENPA, CENPB, CENPBD1P, CENPC, CENPE, CENPF, CENPK,
CENPL, CENPM, CENPN, CENPO, CENPP, CENPQ, CENPS, CENPS-CORT, CENPT, CENPU, CENPV, CENPW, CEP104, CEP120, CEP126, CEP131, CEP135, CEP15, CEP152, CEP164, CEP170, CEP170B, CEP19, CEP250, CEP290,
CEP350, CEP41, CEP43, CEP44, CEP55, CEP57, CEP57L1, CEP63, CEP68, CEP70, CEP72, CEP76, CEP78, CEP83, CEP89, CEP95, CEPT1, CERK, CERS2, CERS4, CERS5, CERS6, CERT1, CES1, CETN2,
CETN3, CETN4P, CFAP107, CFAP119, CFAP126, CFAP144P1, CFAP157, CFAP20, CFAP210, CFAP221, CFAP251, CFAP263, CFAP276, CFAP298, CFAP410, CFAP418, CFAP43, CFAP45, CFAP47, CFAP52, CFAP58, CFAP61, CFAP68, CFAP69, CFAP70,
CFAP73, CFAP74, CFAP77, CFAP90, CFAP91, CFAP97, CFAP97D1, CFD, CFDP1, CFHR1, CFHR2, CFHR4, CFI, CFL1, CFL2, CFLAR, CFLAR-AS1, CFP, CGGBP1, CGN, CGNL1, CGRRF1, CHAF1A, CHAMP1, CHCHD2,
CHCHD3, CHCHD4, CHCHD5, CHCHD6, CHCHD7, CHD1, CHD1L, CHD2, CHD4, CHD6, CHD7, CHD8, CHD9, CHDH, CHEK1, CHERP, CHFR, CHGB, CHI3L2, CHIC1, CHIC2, CHKA, CHMP1B, CHMP2A, CHMP2B,
CHMP3, CHMP4A, CHMP4B, CHMP4C, CHMP5, CHMP6, CHN2, CHORDC1, CHP1, CHPF, CHPF2, CHPT1, CHRAC1, CHRNA2, CHRNA4, CHRNA5, CHST10, CHST11, CHST12, CHST13, CHST14, CHST15, CHSY1, CHTF8, CHTOP,
CHUK, CHURC1, CHURC1-FNTB, CIAO1, CIAO2A, CIAO3, CIART, CIB1, CIB3, CIBAR1P2, CIDEA, CIDEC, CIDECP1, CILK1, CIMAP3, CIMIP2B, CIMIP2C, CIMIP5, CIMIP6, CINP, CIPC, CIRBP, CIRBP-AS1, CIRSR, CISD1,
CISD2, CISD3, CIT, CITED2, CITED4, CIZ1, CKAP2, CKAP2L, CKAP4, CKAP5, CKB, CKLF, CKLF-CMTM1, CKMT2, CKS1B, CLASP1, CLASP2, CLBA1, CLCC1, CLCN2, CLCN3, CLCN4, CLCN5, CLCN6, CLCN7,
CLDN1, CLDN12, CLDN2, CLDN22, CLDN24, CLDN25, CLDN3, CLDN4, CLDN7, CLDN8, CLDND1, CLEC16A, CLEC18B, CLEC18C, CLEC3B, CLEC6A, CLGN, CLHC1, CLIC3, CLIC4, CLINT1, CLIP1, CLK1, CLK2, CLK4,
CLLU1, CLMB, CLMN, CLN3, CLN5, CLN8, CLNS1A, CLOCK, CLP1, CLPB, CLPS, CLPSL1, CLPSL2, CLPTM1L, CLPX, CLRN2, CLTB, CLTC, CLU, CLUH, CLUHP3, CLUL1, CLYBL, CMAS, CMBL,
CMC1, CMC2, CMIP, CMPK1, CMPK2, CMSS1, CMTM2, CMTM6, CMTM8, CMTR1, CMTR2, CMYA5, CNBP, CNDP2, CNEP1R1, CNGB3, CNIH1, CNKSR3, CNN3, CNNM2, CNNM3, CNNM4, CNOT10, CNOT11, CNOT12,
CNOT2, CNOT6, CNOT6L, CNOT7, CNOT8, CNOT9, CNP, CNPPD1, CNPY1, CNPY2, CNPY4, CNR1, CNR2, CNST, CNTD1, CNTFR, CNTNAP3, CNTROB, COA1, COA3, COA4, COA5, COA6, COASY, COBL,
COBLL1, COCH, COG1, COG2, COG3, COG5, COG7, COG8, COIL, COL12A1, COL14A1, COL16A1, COL18A1-AS1, COL1A1, COL1A2, COL27A1, COL2A1, COL4A1, COL4A2, COL6A4P1, COL9A2, COLCA1, COLEC12, COLGALT2, COMMD1,
COMMD10, COMMD2, COMMD3, COMMD3-BMI1, COMMD5, COMMD6, COMMD7, COMMD9, COMTD1, COP1, COPA, COPB2, COPE, COPG1, COPRS, COPS2, COPS3, COPS4, COPS5, COPS6, COPS7A, COPS7B, COPS8, COPS9, COPZ1,
COQ10A, COQ10B, COQ2, COQ3, COQ4, COQ5, COQ6, COQ7, COQ8A, COQ8B, CORO1C, COTL1, COX10, COX11, COX14, COX15, COX16, COX17, COX18, COX19, COX20, COX4I1, COX5A, COX6A1, COX6B1,
COX6C, COX7A2, COX7B, COX7B2, COX7C, COX8A, COXFA4, COXFA4L2, CP, CPA5, CPAMD8, CPAP, CPB2, CPE, CPEB2, CPEB3, CPEB4, CPLANE2, CPLX2, CPN1, CPNE1, CPNE3, CPNE4, CPNE5, CPNE8,
CPOX, CPPED1, CPQ, CPS1-IT1, CPSF1, CPSF2, CPSF4, CPSF4L, CPSF6, CPSF7, CPT2, CPZ, CR2, CRABP1, CRACDL, CRACR2A, CRACR2B, CRADD, CRAT, CRB1, CRBN, CRCP, CRCT1, CREB1, CREB3,
CREB3L1, CREB3L3, CREB3L4, CREBBP, CREBL2, CREBRF, CREBZF, CREG1, CRELD1, CREM, CRH, CRIM1, CRIP1, CRIP2, CRIP3, CRIPTO, CRISP3, CRISPLD2, CRK, CRKL, CRLF2, CRLF3, CRLS1, CRNDE, CRTC2,
CRTC3, CRY1, CRY2, CRYAA, CRYAB, CRYBB2P1, CRYBG2, CRYGD, CRYM, CRYZ, CRYZL1, CS, CSAD, CSDE1, CSE1L, CSF2, CSF2RA, CSF3, CSK, CSKMT, CSNK1A1, CSNK1A1P1, CSNK1D, CSNK1E, CSNK1G1,
CSNK1G2, CSNK1G3, CSNK2A1, CSNK2A3, CSPG5, CSPP1, CSRNP1, CSRNP2, CSRNP3, CSRP1, CST3, CST5, CST6, CST9, CST9L, CSTB, CSTF1, CSTF2T, CSTF3, CSTPP1, CT62, CTBP1, CTBP1-DT, CTBP2, CTBS,
CTC1, CTCF, CTDNEP1, CTDP1, CTDSP1, CTDSP2, CTDSPL, CTDSPL2, CTF1, CTH, CTHRC1, CTIF, CTNNA1, CTNNAL1, CTNNB1, CTNNBL1, CTNND1, CTNS, CTR9, CTSA, CTSB, CTSC, CTSD, CTSE, CTSF,
CTSL, CTSO, CTSV, CTTN, CTTNBP2NL, CTU1, CTU2, CUEDC1, CUEDC2, CUL1, CUL2, CUL3, CUL4A, CUL5, CUL7, CUL9, CUTA, CUTC, CUX1, CWC22, CWC25, CWC27, CWF19L1, CWF19L2, CX3CL1,
CX3CR1, CXADR, CXCL1, CXCL16, CXCL17, CXCL2, CXCL8, CXorf38, CXXC1, CXXC4, CXXC5, CYB561, CYB561A3, CYB561D2, CYB5A, CYB5D1, CYB5D2, CYB5R3, CYB5R4, CYB5R5, CYBA, CYBRD1, CYC1, CYCS, CYFIP2,
CYLD, CYP17A1, CYP1A1, CYP1B1, CYP20A1, CYP26A1, CYP27A1, CYP27B1, CYP2C18, CYP2D6, CYP2D7, CYP2J2, CYP2R1, CYP2S1, CYP2U1, CYP3A43, CYP3A7, CYP46A1, CYP4A11, CYP4F11, CYP4F12, CYP4F3, CYP4V2, CYP4Z2P, CYP51A1,
CYP7A1, CYP8B1, CYREN, CYRIB, CYSRT1, CYSTM1, CYTH1, CYTH2, CYTH3, CYTOR, DAAM1, DAAM2, DAB2, DACH1, DACT2, DACT3, DAD1, DAGLA, DAGLB, DALRD3, DANCR, DAOA, DAP, DAP3, DAPK1,
DAPK2, DAPK3, DAPP1, DARS1, DARS2, DAZAP1, DAZAP2, DBF4, DBF4B, DBI, DBNDD2, DBNL, DBP, DBR1, DBT, DBX1, DCAF1, DCAF10, DCAF11, DCAF12, DCAF13, DCAF16, DCAF17, DCAF4, DCAF5,
DCAF6, DCAF7, DCAF8, DCAKD, DCANP1, DCBLD1, DCBLD2, DCDC1, DCDC2, DCHS1, DCK, DCLK2, DCLRE1A, DCLRE1B, DCLRE1C, DCP1A, DCP1B, DCP2, DCPH1, DCPS, DCTN1, DCTN2, DCTN3, DCTN4, DCTN5,
DCTN6, DCTPP1, DCUN1D1, DCUN1D2, DCUN1D3, DCUN1D5, DCXR, DDAH1, DDAH2, DDB1, DDB2, DDC, DDHD1, DDHD2, DDI2, DDIAS, DDIT3, DDIT4, DDRGK1, DDTL, DDX1, DDX10, DDX11, DDX11L1, DDX11L10,
DDX11L2, DDX11L9, DDX12P, DDX17, DDX18, DDX19A, DDX19B, DDX20, DDX23, DDX24, DDX25, DDX27, DDX28, DDX31, DDX39B, DDX3X, DDX41, DDX42, DDX46, DDX49, DDX5, DDX50, DDX51, DDX52, DDX54,
DDX55, DDX56, DDX59, DDX6, DEAF1, DECR1, DEDD, DEF6, DEF8, DEFA4, DEFB127, DEFB132, DEFB133, DEFB134, DEK, DELE1, DEMA1, DENND1A, DENND1B, DENND2B, DENND2C, DENND3, DENND4A, DENND4B, DENND5B,
DENND6A, DENR, DEPDC1B, DEPDC4, DEPDC5, DEPP1, DEPTOR, DERA, DERL1, DESI2, DET1, DFFB, DGAT1, DGAT2, DGCR2, DGCR6L, DGCR8, DGKA, DGKG, DGKH, DGKI, DGUOK, DHCR24, DHCR7, DHDDS,
DHFR2, DHODH, DHPS, DHRS1, DHRS12, DHRS13, DHRS2, DHRS3, DHRS4, DHRS4-AS1, DHRS4L2, DHRS7, DHRS7B, DHRS9, DHRSX, DHTKD1, DHX15, DHX29, DHX30, DHX32, DHX35, DHX36, DHX38, DHX40, DHX8,
DIABLO, DIAPH1, DICER1, DICER1-AS1, DIDO1, DIMT1, DIO1, DIO2, DIO3OS, DIP2B, DIP2C, DIP2C-AS1, DIPK1B, DIPK2A, DIPK2B, DIS3, DIS3L2, DISC1, DISP1, DISP3, DIXDC1, DKC1, DKFZP434J0226, DKK1, DKKL1,
DLAT, DLEU1, DLEU2, DLG1, DLG2, DLG5, DLGAP5, DLL1, DLST, DLX1, DLX2, DLX3, DLX4, DMAC1, DMAC2, DMAC2L, DMAP1, DMBT1, DMBX1, DMKN, DMRTC2, DMTF1, DMTN, DMXL1, DMXL2,
DNAAF1, DNAAF10, DNAAF19, DNAAF2, DNAAF3, DNAAF5, DNAAF8, DNAAF9, DNAH12, DNAH14, DNAH3, DNAH7, DNAI4, DNAI7, DNAJA1, DNAJA2, DNAJA3, DNAJB1, DNAJB11, DNAJB12, DNAJB14, DNAJB2, DNAJB3P, DNAJB4, DNAJB5,
DNAJB6, DNAJC1, DNAJC10, DNAJC11, DNAJC12, DNAJC14, DNAJC16, DNAJC17, DNAJC19, DNAJC21, DNAJC22, DNAJC24, DNAJC25, DNAJC25-GNG10, DNAJC28, DNAJC3, DNAJC30, DNAJC4, DNAJC5, DNAJC5B, DNAJC6, DNAJC7, DNAJC9, DNAJC9-AS1, DNAL4,
DNALI1, DNASE2, DNLZ, DNM1, DNM1L, DNM1P41, DNM2, DNMBP, DNMBP-AS1, DNMT1, DNMT3A, DNMT3B, DNPEP, DNPH1, DNTTIP1, DNTTIP2, DOC2A, DOC2GP, DOCK1, DOCK11, DOCK3, DOCK4, DOCK5, DOCK7, DOCK8,
DOCK8-AS1, DOHH, DOK6, DOK7, DOLK, DOLPP1, DONSON, DOP1A, DOP1B, DORIP1, DOT1L, DPAGT1, DPEP2, DPF3, DPH1, DPH2, DPH3P1, DPH7, DPM1, DPM3, DPP3, DPP4, DPP7, DPP8, DPP9,
DPY19L1, DPY19L3, DPY19L4, DPY30, DPYD, DPYSL3, DPYSL5, DQX1, DRAM1, DRAM2, DRAP1, DRC1, DRC10, DRC12, DRC2, DRC3, DRC4, DRC7, DRC8, DRC9, DRD3, DRG1, DRG2, DRICH1, DROSHA,
DSC2, DSCAM-AS1, DSCR4, DSCR8, DSCR9, DSE, DSEL, DSN1, DSP, DSPP, DST, DSTN, DSTYK, DTD1, DTD2, DTL, DTNA, DTNB, DTWD1, DTWD2, DTX2, DTX4, DTYMK, DUOX1, DUOXA1,
DUS1L, DUS2, DUS3L, DUS4L, DUSP1, DUSP10, DUSP11, DUSP12, DUSP14, DUSP16, DUSP19, DUSP22, DUSP23, DUSP28, DUSP3, DUSP4, DUSP5, DUSP6, DUSP8, DUT, DVL2, DVL3, DXO, DYNC1H1, DYNC1I2,
DYNC1LI1, DYNC2H1, DYNC2I1, DYNC2I2, DYNLL1, DYNLL2, DYNLRB2, DYNLT2, DYNLT2B, DYNLT3, DYNLT4, DYRK1A, DYRK1B, DYRK2, DYRK3, DZANK1, E2F1, E2F3, E2F4, E2F5, E2F6, E2F7, E2F8, E4F1, EAPP,
EARS2, EBAG9, EBPL, ECD, ECE1, ECE2, ECEL1P2, ECH1, ECHDC1, ECHDC2, ECHDC3, ECI1, ECI2, ECM1, ECM2, ECPAS, ECSIT, EDA, EDC3, EDC4, EDEM1, EDEM2, EDEM3, EDF1, EDIL3,
EDN1, EDN2, EDN3, EDRF1, EEA1, EED, EEF1A1, EEF1A2, EEF1AKMT1, EEF1AKMT3, EEF1B2, EEF1D, EEF1E1, EEF1E1-BLOC1S5, EEF1G, EEF2, EEF2K, EEF2KMT, EEFSEC, EEIG1, EEPD1, EFCAB11, EFCAB7, EFEMP1, EFEMP2,
EFHC1, EFHD2, EFL1, EFNA1, EFNA3, EFNA4, EFNA5, EFNB1, EFNB2, EFR3A, EFS, EFTUD2, EGF, EGLN1, EGLN2, EGLN3, EGOT, EGR1, EGR2, EGR4, EHBP1, EHBP1L1, EHD1, EHD4, EHF,
EHHADH, EHMT1, EI24, EID1, EID2, EID2B, EIF1, EIF1AD, EIF1AX, EIF1AY, EIF2A, EIF2AK1, EIF2AK3, EIF2AK4, EIF2B1, EIF2B2, EIF2B4, EIF2B5, EIF2D, EIF2S1, EIF2S2, EIF2S3, EIF3A, EIF3B, EIF3CL,
EIF3D, EIF3E, EIF3F, EIF3G, EIF3H, EIF3J, EIF3K, EIF3M, EIF4A1, EIF4A2, EIF4A3, EIF4B, EIF4E, EIF4E1B, EIF4E2, EIF4EBP2, EIF4EBP3, EIF4G1, EIF4H, EIF5, EIF5A, EIF5A2, EIF5B, EIF6, EIPR1,
ELAC1, ELAC2, ELANE, ELAPOR1, ELAPOR2, ELF1, ELF3, ELF5, ELK3, ELK4, ELL, ELL2, ELL3, ELMO2, ELMOD2, ELMOD3, ELOA, ELOA3P, ELOB, ELOC, ELOF1, ELOVL2, ELOVL6, ELOVL7, ELP1,
ELP2, ELP3, ELP4, ELP5, ELP6, EMB, EMBP1, EMC2, EMC3, EMC4, EMC7, EMC8, EMD, EME1, EME2, EMG1, EML5, EML6, EMP2, EMSY, ENAH, ENC1, ENDOG, ENGASE, ENKD1,
ENKUR, ENO1, ENO1-AS1, ENO2, ENO3, ENOPH1, ENOSF1, ENOX2, ENPP3, ENPP4, ENSA, ENTPD3-AS1, ENTPD5, ENTPD6, ENTPD8, ENTR1, ENY2, EOGT, EOLA1, EOLA2, EP300, EP400, EP400P1, EPAS1, EPB41L1
